KS370G
Homo sapiens, Probes & Drugs

Targets (4):
- MMP2 (matrix metallopeptidase 2): biochemical pActivity 8.09
- ARG1 (arginase 1): biochemical pActivity 4.22
- MMP1 (matrix metallopeptidase 1): biochemical pActivity 5.48
- MMP9 (matrix metallopeptidase 9): biochemical pActivity 8.14
